# lethal congenital contracture syndrome 7

Organism: Homo sapiens
Source: Rat Genome Database disease ontology annotations
Evidence codes: IAGP association of genotype and phenotype

A lethal congenital contracture syndrome characterized by congenital distal joint contractures, polyhydramnios, reduced fetal movements, and severe motor paralysis leading to death early in the neonatal period that has material basis in homozygous mutation in the CNTNAP1 gene on chromosome 17q21.

Genes annotated directly (1):
- CNTNAP1 (contactin associated protein 1): IAGP from ClinVar; IAGP from OMIM; IAGP from ClinVar PMID:24319099; 2 more

Identifier: DOID:0061263
Synonyms: LCCS7
Parent terms: is a lethal congenital contracture syndrome
